DA7
Caenorhabditis elegans, WormBase anatomy annotations

Ventral cord motor neurons, innervate dorsal muscles

Identifier: WBbt:0004859
Parent terms: is a DA neuron; is a ventral cord neuron

Genes expressed here (21):
- ace-2 (Carboxylic ester hydrolase): WBPaper00049020
- acr-2 (Acetylcholine receptor subunit beta-type acr-2): WBPaper00060815 | enriched, WBPaper00061340; WBPaper00061651
- ceh-18 (Homeobox protein ceh-18;POU domain protein): WBPaper00060123 | enriched, WBPaper00066550
- ceh-44 (Homeobox protein cut-like ceh-44): WBPaper00060123 | enriched, WBPaper00061340
- ceh-48 (One cut domain family member): WBPaper00060123 | enriched, WBPaper00061340
- cfi-1 (AT-rich interactive domain-containing protein cfi-1): WBPaper00051453
- cho-1 (High-affinity choline transporter 1): WBPaper00049020 | enriched, WBPaper00061651
- coq-8 (Atypical kinase coq-8, mitochondrial): WBPaper00027036
- crim-1 (Cysteine-rich motor neuron 1 protein;Cysteine-rich motor neuron 1 protein-like): WBPaper00031016
- dbl-1 (Protein dbl-1): WBPaper00003401
- exc-7 (RRM domain-containing protein): WBPaper00058767 | enriched, WBPaper00061340; WBPaper00061651
- lin-39 (Homeobox protein lin-39): WBPaper00059042 | enriched, WBPaper00061340; WBPaper00061651
- lin-41 (Protein lin-41): WBPaper00061922
- mab-5 (Homeobox protein mab-5): WBPaper00060123; WBPaper00062521 | enriched, WBPaper00061340; WBPaper00066550
- nmgp-1 (Neuronal Membrane GlycoProtein): WBPaper00062210
- unc-129 (BMP-like protein unc-129): WBPaper00003139; WBPaper00051453 | enriched, WBPaper00061651
- unc-17 (Vesicular acetylcholine transporter unc-17): WBPaper00049020 | enriched, WBPaper00061340; WBPaper00061651
- unc-4 (Homeobox protein unc-4): WBPaper00060123 | enriched, WBPaper00061340; WBPaper00061651; WBPaper00066550
- unc-53 (Adapter protein unc-53;Calponin-homology (CH) domain-containing protein): WBPaper00005353 | enriched, WBPaper00061651
- unc-62 (Homeobox protein unc-62): WBPaper00060123 | enriched, WBPaper00061340; WBPaper00061651
- unc-8 (Degenerin unc-8): WBPaper00060815 | enriched, WBPaper00061340; WBPaper00061651

Genes expressed here: WBPaper00060123 (15):
ceh-41, ceh-30, ceh-74, ceh-100, ceh-89, ceh-88, ceh-20, zfh-2, ceh-82, ceh-21, ceh-39, ceh-38, nsy-7, ceh-13, ceh-58

Genes expressed here: enriched, WBPaper00061340 (353):
elt-1, ZC581.10, Y66C5A.1, M176.5, cpg-8, K10B4.1, B0491.6, F11C1.4, K01A11.1, sod-4, pitr-4, asp-4, C24H12.1, F07A5.4, sod-5, sdz-10, iglr-3, F33E2.10, cha-1, lurp-1, pde-4, acr-14, magu-3, C14A11.6, T14B4.8,
feh-1, F38B2.4, pacs-1, Y73F8A.5, arrd-18, rimb-1, F26F12.3, nssp-84, srxa-1, far-2, pghm-1, kpc-1, C11H1.7, Y64G10A.7, C56G2.4, max-1, aex-3, unc-25, ppk-2, rpy-1, F21A9.2, ctsa-1.1, Y54E10BL.3, plst-1, mihp-1,
lec-3, F37D6.3, cnd-1, his-41, unc-3, hpo-36, unc-24, mab-9, F55C10.5, lbp-3, egl-21, Y67A10A.3, acy-1, F09G8.5, Y17D7C.6, srm-6, arrd-6, dgn-1, F39B2.3, cwn-2, spe-47, abhd-14, srlf-9, hot-1, unc-58,
cest-3, gbb-1, nssp-57, C29H12.6, lgc-47, ZC8.6, lim-9, glb-15, mec-9, F38G1.3, nlf-1, aak-1, ztf-26, F02A9.7, T04B8.1, pxn-1, lgc-33, Y39B6A.7, mcu-1, F11C1.7, K10G9.2, atat-2, frm-8, R04B3.2, lon-2,
lin-14, Y25C1A.2, acr-9, dma-1, C17E4.10, ZC487.1, nmtn-1, T25F10.3, slc-36.2, col-90, hot-8, F43G6.4, F46H5.3, frm-10, ZK1010.10, W05H12.2, plx-2, oig-1, C39D10.11, Y55B1AR.2, gar-3, F08G12.5, oxy-5, F22F1.2, R02F2.1,
apm-3, wrk-1, M03E7.1, C17H12.10, Y53F4B.12, pes-7, F16B3.3, Y45F3A.1, Y116F11A.6, rpm-1, vab-7, ida-1, Y57G11C.22, dmsr-5, unc-75, K07F5.12, tbc-16, C03A3.1, F52B10.3, fbxa-167, ora-1, F42A9.9, unc-40, tppp-1, far-1,
rab-6.1, prkl-1, AH9.6, aqp-8, ric-3, jac-1, nssp-70, Y51H4A.1, dmsr-4, lgc-37, ZC581.3, cnnm-3, mec-7, arrd-17, F10E7.9, sto-2, ndx-1, rbm-25, ncs-3, F46C5.2, hlh-32, bkip-1, pmp-3, calm-1, lron-10,
F11F1.1, sng-1, ssq-1, M195.2, F21D5.9, gpn-1, F53B1.3, cccp-1, fbxb-105, ptp-3, eak-6, cest-19, sad-1, W01C8.5, sbt-1, nhx-5, stg-2, ptrg-1, R10E12.2, F36H9.7, his-37, gab-1, gtnt-49, mnr-1, sphr-1,
F32D8.8, msh-5, R12B2.8, spig-12, lron-5, unc-6, unc-2, F59B2.9, F08D12.12, arrd-28, ZK813.4, F11C1.10, Y49E10.16, srlf-10, unc-37, abu-4, C26D10.6, phac-1, fbxb-43, fbxc-48, arrd-26, F15D4.4, atgp-1, rab-37, F41C3.7,
jip-1, C09F5.3, H43I07.4, npr-2, C31H5.5, F16B4.7, F28E10.1, F32D8.15, ZC443.3, seb-3, cgef-1, sqt-2, ipla-7, abts-3, cest-26, lbp-1, lron-11, kca-1, frm-3, C16E9.2, parg-2, hint-3, unc-104, hil-7, ngn-1,
C03H5.6, asp-9, Y92H12BM.1, nlp-57, ces-1, ugt-50, ttyh-1, ZK287.1, syd-1, lgc-46, W08A12.3, ric-19, Y47D9A.5, glr-5, tag-196, strl-1, Y106G6G.4, puf-7, unc-10, T28D9.1, calf-1, T04F8.9, frpr-16, eak-3, sdn-1,
B0563.18, flp-11, jkk-1, del-1, K08C7.1, gly-2, T19C4.5, vab-23, F11F1.8, sulp-8, lron-9, tig-2, C27D6.3, ccdc-149, acr-12, cysl-1, R74.8, fbxa-152, C54E10.6, W09G12.9, unc-71, ilys-4, Y116A8C.38, Y34D9A.8, T27E4.1,
Y43B11AL.1, F59F5.5, snn-1, agr-1, apd-3, T01C1.4, vps-15, ZK673.11, gtnt-48, F15G9.5, EGAP4.1, hlh-17, F32D1.3, F15G9.6, unc-14, C14B4.2, K05G3.1, C05E11.3, cdh-4, unc-46, bar-1, M03F4.6, M60.7, adr-1, unc-79,
snt-4, C50E3.6, fbxb-42, C17D12.5, F38B6.6, T05F1.11, H37A05.4, iglr-1, tbc-7, Y116A8C.469, gtnt-3, nrsn-1, mps-2, F56F10.2, hum-5, mig-13, unc-38, K08E7.6, twk-39, lgc-30, atf-2, ZK792.7, ZC449.4, uev-1, C54G4.5,
Y38H6A.5, T07D10.1, tmem-132

Genes expressed here: enriched, WBPaper00061340; WBPaper00061651 (95):
acc-4, ben-1, C08G9.1, C13A2.12, C50D2.6, cdka-1, cla-1, cle-1, clip-1, cpx-1, cutl-19, F02A9.1, F08F3.1, F08G5.3, F29B9.12, F32B4.5, F43C9.2, F45E1.1, F47D12.3, F54E4.4, F57B7.2, frm-1, gbb-2, gcy-28, gdi-1,
glb-22, goa-1, gopc-1, gpr-158, H11E01.3, H14E04.2, hecw-1, hot-2, jnk-1, K07C11.7, K09E4.4, lfi-1, lgc-31, lntl-1, lron-14, madd-4, mbl-1, mfsd-6, mig-1, mpz-1, nanp-1, ncs-2, nlp-21, nlp-9, nrx-1,
nssp-20, nssp-60, oig-5, pfk-1.1, rab-3, rhgf-1, ric-4, sax-7, snt-1, sto-6, T10B5.4, tag-180, tag-68, tpan-1, tsp-7, ttbk-7, ttr-52, twk-13, twk-17, twk-30, twk-46, twk-48, twk-7, unc-1, unc-115,
unc-13, unc-18, unc-41, unc-76, unc-77, unc-80, unc-9, W05H12.1, Y119C1B.3, Y47A7.2, Y53F4B.51, Y54E2A.10, Y54G2A.26, Y55B1BR.6, Y72A10A.1, Y97E10C.1, ZC155.2, ZK1067.4, ZK757.2, zyx-1

Genes expressed here: enriched, WBPaper00061340; WBPaper00066550 (25):
C13F10.1, C44H4.6, cah-6, ccb-2, cutl-15, cwn-1, F15G9.1, F32B5.7, flp-18, frpr-13, K09F6.13, mcp-1, msa-1, nlp-15, nssp-12, pfn-1, pgal-1, svop-1, T10B10.4, T23F2.3, twk-29, unc-5, unc-69, zag-1, ZK721.3

Genes expressed here: enriched, WBPaper00061340; WBPaper00061651; WBPaper00066550 (11):
twk-43, twk-49, K09F6.10, tba-1, C06E7.2, W02C12.2, nssp-78, gpc-2, tent-5, K09F6.9, C24A3.2

Genes expressed here: enriched, WBPaper00061651 (84):
aldo-1, anc-1, aqp-2, blos-2, C02B10.3, C30E1.9, C53C7.5, casy-1, cka-2, clp-1, cmd-1, cnb-1, dhs-17, drap-1, eat-6, enol-1, F13E9.11, F19C6.2, F35A5.8, F52A8.3, F55C12.4, fat-1, ftt-2, gar-2, gpb-1,
gpd-2, gsa-1, H06I04.6, hex-1, his-24, hmg-1.1, hsp-70, ilcr-1, kin-2, kvs-1, lep-5, lron-3, mbk-2, mca-3, MTCE.7, mvk-1, ND4, ND6, nlp-13, nlp-53, nlr-1, oaz-1, pck-1, pqn-52, R107.5,
R10E11.5, ret-1, rho-1, rig-3, rplp-0, rrn-3.1, rrn-3.56, saeg-1, smp-1, snb-1, soem-1, spc-1, syg-2, T01G1.2, T04C9.1, T19C3.3, T28D6.5, tax-6, tba-2, tbb-2, twf-2, twk-35, twk-40, txt-13, unc-44,
unc-64, unc-68, unc-70, vdac-1, VM106R.1, Y43F8B.2, zig-8, ZK1320.13, ZK622.5

Genes expressed here: enriched, WBPaper00061651; WBPaper00066550 (12):
chdp-1, F07H5.5, F38B6.17, F38B6.2, F47F2.1, his-72, lin-15A, lin-15B, mec-12, sup-1, T13H5.1, unc-54

Genes expressed here: enriched, WBPaper00066550 (80):
gta-1, Y54E5A.2, linc-25, plp-1, ttll-12, C18B2.4, C47E12.12, nlp-11, hsp-16.2, rabr-1, T03D8.6, pezo-1, emre-1, nep-21, gnrr-2, F40F8.1, bath-15, scp-1, acr-20, nex-1, Y73B6BL.27, ptp-1, srb-17, R13H4.5, ZK1073.2,
F37C4.5, lec-4, fnci-1, Y37E11B.1, dop-1, cal-8, B0563.6, ZK353.10, unc-82, Y71A12C.2, ZK185.2, hil-2, mec-1, zip-2, ZK154.6, dmsr-1, T03G6.3, ags-3, F53F8.6, sol-1, F46H5.2, lgc-35, dop-5, cyts-1, lgc-38,
C09G5.13, smu-1, unc-49, C15F1.2, Y53F4B.14, ina-1, F58A3.4, glrx-10, nssp-91, ZK380.6, trp-1, pitr-1, poml-2, gst-40, cct-4, hsp-25, xbp-1, hsp-16.41, Y44A6C.1, eat-16, atgp-2, F26E4.3, apr-1, cal-2, tns-1,
gbf-1, cyk-7, rig-4, D2007.2, frpr-12
